Organism: Mus musculus
Source: Rat Genome Database disease ontology annotations
Evidence codes: IAGP association of genotype and phenotype; ISO sequence orthology

Genes annotated directly (2):
- Spast (spastin): ISO from ClinVar PMID:25741868
- Plp1 (proteolipid protein (myelin) 1): IAGP from MouseDO; ISO from CTD; ISO from OMIM; 1 more

Disease: hereditary spastic paraplegia 2
A hereditary spastic paraplegia that has material basis in mutation in the PLP1 gene on chromosome Xq22.2.
Identifier: DOID:0110773
Synonyms: spastic paraplegia 2; spastic paraplegia type 2; SPG2; SPPX2; X-linked spastic paraplegia 2
Parent terms: is a X-linked recessive disease; is a hereditary spastic paraplegia
